ZNF843 (Homo sapiens): relations recorded in curated interaction databases

ZNF843 interacts with AMY2A (BioGRID) [PMID 33961781]; AMY2B (BioGRID) [PMID 33961781]; CAMK2B (IntAct/BioGRID) [PMID 28514442, 33961781]; CAMK2D (IntAct/BioGRID) [PMID 28514442, 33961781]; CDC37 (IntAct) [PMID 22939624, 25036637]; CELA3A (BioGRID) [PMID 33961781]; CYSRT1 (IntAct/BioGRID) [PMID 32296183]; GNAQ (IntAct/BioGRID) [PMID 28514442]; HOXA1 (IntAct/BioGRID) [PMID 32296183]; KRTAP6-2 (IntAct/BioGRID) [PMID 32296183]; LIMD1 (IntAct/BioGRID) [PMID 28514442, 33961781]; NME2 (BioGRID) [PMID 33961781]; PHKA1 (BioGRID) [PMID 33961781]; PSMG3 (IntAct/BioGRID) [PMID 28514442].